phosphodiesterase I activity
Bos taurus, Gene Ontology annotations

Catalysis of the sequential hydrolytic removal of 5'-nucleotides from the 3'-hydroxy termini of 3'-hydroxy-terminated oligonucleotides.

Identifier: GO:0004528
Parent terms: is a exonuclease activity; is a phosphoric diester hydrolase activity
Aspect: molecular function
Evidence codes: IBA biological aspect of ancestor; IEA electronic annotation; ISS sequence or structural similarity

Genes annotated directly (4):
- ENPP1 (ectonucleotide pyrophosphatase/phosphodiesterase 1): enables, IEA; IBA
- ENPP2 (ectonucleotide pyrophosphatase/phosphodiesterase 2): enables, IBA
- ENPP3 (ectonucleotide pyrophosphatase/phosphodiesterase 3): enables, IEA; ISS
- FAN1 (FANCD2 and FANCI associated nuclease 1): enables, IEA
